Disease: Brugada syndrome 4
Species: Homo sapiens
Database: GenCC gene-disease validity submissions
Identifier: MONDO:0012743

Genes (1):
- CACNB2 (calcium voltage-gated channel auxiliary subunit beta 2): limited (unknown, Genomics England PanelApp); limited (autosomal dominant, Labcorp Genetics (formerly Invitae)) PMID:17224476 PMID:19358333; limited (autosomal dominant, Laboratory for Molecular Medicine)

Shown not to apply (1):
- CACNB2 : disputed evidence (autosomal dominant, Ambry Genetics)
